Organism: Mus musculus
Source: Gene Ontology annotations
Aspect: biological process
Evidence codes: IBA biological aspect of ancestor; IDA direct assay; IEA electronic annotation; IGI genetic interaction; IMP mutant phenotype; ISO sequence orthology; ISS sequence or structural similarity

Genes annotated directly (11):
- Amh (anti-Mullerian hormone): involved in, IMP PMID:7954809
- Cited2 (Cbp/p300-interacting transactivator, with Glu/Asp-rich carboxy-terminal domain, 2): involved in, IMP PMID:19457926
- Nr0b1 (nuclear receptor subfamily 0, group B, member 1): acts upstream of or within, IGI with Sry PMID:9486644 | involved in, IBA
- Nr5a1 (nuclear receptor subfamily 5, group A, member 1): involved in, ISS; IEA; ISO
- Rsl1 (regulator of sex limited protein 1): acts upstream of or within, IDA PMID:14563677
- Slx (Sycp3 like X-linked): acts upstream of or within, IGI with Slxl1 PMID:23028340; IGI with Sly PMID:23028340
- Slxl1 (Slx-like 1): acts upstream of or within, IGI with Sly PMID:23028340; IGI with Slx PMID:23028340
- Sox3 (SRY (sex determining region Y)-box 3): involved in, IMP PMID:21183788; ISO
- Sry (sex determining region of Chr Y): acts upstream of or within, IGI with Nr0b1 PMID:9486644 | involved in, IDA PMID:33004521
- Tcf21 (transcription factor 21): acts upstream of or within, IMP PMID:10572052
- Wt1 (WT1 transcription factor): acts upstream of or within, IMP PMID:11509181 | involved in, ISO

Further genes annotated to more specific terms (17):
- Ahr (aryl-hydrocarbon receptor)
- Ar (androgen receptor)
- Dhh (desert hedgehog)
- Dmrt1 (doublesex and mab-3 related transcription factor 1)
- Fgf9 (fibroblast growth factor 9)
- Foxl2 (forkhead box L2)
- Gnrh1 (gonadotropin releasing hormone 1)
- Igf1r (insulin-like growth factor I receptor)
- Insr (insulin receptor)
- Insrr (insulin receptor-related receptor)
- Map3k4 (mitogen-activated protein kinase kinase kinase 4)
- Ptgdr (prostaglandin D receptor)
- Sf1 (splicing factor 1)
- Six4 (sine oculis-related homeobox 4)
- Sox9 (SRY (sex determining region Y)-box 9)
- Tmem184a (transmembrane protein 184a)
- Wnt4 (WNT family member 4)

GO term: sex determination
Any process that establishes and transmits the specification of sexual status of an individual organism.
Identifier: GO:0007530
Parent terms: is a developmental process involved in reproduction
Child terms with annotated genes: mating type determination (1); primary sex determination (2); germ-line sex determination (3); somatic sex determination (2); female sex determination (2); male sex determination (16)
